endocardium morphogenesis
Danio rerio, ZFIN single-gene phenotypes, by affected structure or process

The process in which the anatomical structure of the endocardium is generated and organized. The endocardium is an anatomical structure comprised of an endothelium and an extracellular matrix that forms the innermost layer of tissue of the heart, and lines the heart chambers.

Identifier: GO:0003160
Parent terms: is a anatomical structure morphogenesis; part of endocardium development
Child terms with annotated genes: endocardium formation (2)
Aspect: biological process

Genes whose perturbation gives this phenotype (5):
- noto (notochord homeobox): (disrupted) noto<n1/n1> ZDB-PUB-111130-2
- robo1 (roundabout, axon guidance receptor, homolog 1 (Drosophila)): (decreased process quality) s896Tg; twu26Tg + MO1-robo1 ZDB-PUB-110317-47
- smarce1 (SWI/SNF related BAF chromatin remodeling complex subunit E1): (decreased occurrence) smarce1<una1/una1> ZDB-PUB-181020-23
- sox32 (SRY-box transcription factor 32): (disrupted) WT + MO2-sox32 ZDB-PUB-111130-2
- tal1 (T-cell acute lymphocytic leukemia 1): (decreased process quality) WT + MO5-tal1 + MO6-tal1 ZDB-PUB-131029-15; (decreased process quality) sd12Tg; y7Tg + MO5-tal1 + MO6-tal1 (AB) ZDB-PUB-131029-15

Further genes annotated to more specific terms (1):
slit2
